Organism: Homo sapiens
Source: Harmonizome dataset DisGeNET Gene-Disease Associations
Set type: disease
Association: gene-disease associations curated from genetic association studies
Measurement: genetic association by data aggregation from genome-wide association and other genetic association studies

Genes (288):
MYB, ID3, HBG2, SLC22A1, CASP3, FECH, ERBB3, ADRA2B, CR1, ATG5, PIK3CB, PIK3CD, ACSL6, TGFBI, PIM1, MAFK, HLA-G, GATA1, NTRK1, EPOR, MAG, PDCD5, PIK3CA, GATA2, PDGFB,
ERBB2, UCKL1, CFHR1, TF, PML, HBD, HCAR3, ACKR3, CENPU, E2F4, GYPA, PRDX2, ETV6, TFCP2, SRGN, HBA2, JAK3, MTUS1, GYPB, CMPK1, SF3B1, RARG, CD34, STAT1, GSTP1,
LPA, JAK2, RUNX1, BTK, FDXR, ETS2, DERL1, P4HB, CAD, ATG7, CNP, STAT5B, PTPMT1, ANXA4, ETS1, TFR2, PBX2, CXCR6, COMMD3-BMI1, NFE2, EPO, INHBA, PSMC5, TGFB2, WT1,
TIMP1, NME1, PTH, VENTX, INPPL1, UBASH3B, HRAS, TFPI, PARP1, IL6, EML4, PIAS3, ATP6AP2, CYP2S1, PPARG, RNASE3, HMOX2, IDUA, ANXA6, HBZ, HBB, MEFV, NRG1, TNF, HNRNPA1,
WRN, ABCB1, PDIK1L, AQP1, ZNF410, PRMT1, BAX, HEMGN, P2RY6, GLB1, BRS3, TP53, ERG, CDX4, MYC, SSTR4, CYLC2, KDM1A, SPTAN1, NECTIN1, PCNA, FANCB, RARA, HSPG2, PLAT,
EZH2, GFI1, IL5RA, DNASE1, STMN1, KMT2A, NONO, CDKN1A, HSPA4, GORASP1, RAF1, IL3, ABCB6, JAK1, CLDN10, TH, TGM2, AGT, ASXL1, MLF1, FUT8, MAPK1, NPTN, KIT, IL5,
NPM1, BCR, ALAS2, BECN1, MINDY4, HOXD3, NUDC, SKP2, SYT1, LONP1, BMI1, NOTCH1, CPOX, IL11, ACSL5, DHODH, RASA3, ACTB, CSF1R, BCL2, RPS6KB2, LYL1, ZMYND8, PAX2, EDNRA,
TRPA1, CXCL9, MPL, THRA, RELA, ABCC1, TPI1, TFRC, MTTP, ZFPM1, TAL1, TBC1D9, RAB8A, KRT7, PIK3CG, EPHB2, ME2, FLT4, SPI1, TNFRSF8, UMPS, PRMT5, COL11A2, SRI, HBA1,
TRIB2, TFF3, DMD, CXCR4, TBXA2R, NRAS, RAB2A, HBQ1, GAB1, E2F6, DKC1, CD44, SETMAR, EGR1, WWP1, SLC4A1, E2F1, PAFAH1B1, YWHAE, G6PD, CTNNB1, CNBP, PF4, SLC12A9, ELF4,
CASP1, TBXAS1, TET2, CALCR, ITGA2B, SMAD7, MAPK8, FLII, HSP90AA1, STAT3, PEG10, ILF3, LPAR2, CSF2, TGFB1, CEBPA, SCLY, WNK1, FLT3, ADRA1A, ABL1, ZNF148, POU2F1, EGFR, GP1BA,
NFE2L2, GFI1B, RTL1, SPIB, HEXIM1, S1PR4, PTGS2, SLC25A18, EPAS1, NR3C2, GPR42, MAPK3, ERBB4, CARM1, ESR1, ALOX12, AKR1B1, IDH2, GYPE, PRDX3, VEGFA, CYLC1, STK38, POTEF, CD19,
HSF2, STAT5A, SHMT2, CD24, ALK, SIX1, ERVW-1, FLI1, HSF1, HOXC5, HBG1, MCL1, HBE1

Gene set: Acute Erythroblastic Leukemia
Link: https://www.disgenet.org/browser/0/1/0/C0023440
